Organism: Nakaseomyces glabratus CBS 138
Source: Gene Ontology annotations
Aspect: cellular component
Evidence codes: IEA electronic annotation

Genes annotated directly: located in, IEA (14):
- FKS1 (1,3-beta-D-glucan synthase)
- CAP2 (F-actin-capping protein subunit beta)
- CAGL0F05269g
- CAGL0G09735g
- PFY1 (profilin)
- CAGL0J08888g
- CAGL0M05357g
- CAGL0K03487g
- CAGL0L08338g
- CAGL0M12595g
- ACT1 (actin)
- CAGL0K01133g
- CAGL0M02189g
- CAGL0F05885g

Further genes annotated to more specific terms (6):
CRN1, CAGL0F00671g, RAS1, CAGL0M04565g, CAGL0H10120g, CAGL0I00484g

GO term: mating projection tip
The apex of the mating projection in unicellular fungi exposed to mating pheromone; site of polarized growth.
Identifier: GO:0043332
Parent terms: is a site of polarized growth; is a cell tip; part of mating projection
Child terms with annotated genes: mating projection actin fusion focus (7)
